# bfsp2

Organism: Homo sapiens
Source: Harmonizome dataset GeneRIF Biological Term Annotations
Set type: biological term
Association: gene-biological term associations from literature-supported statements describing functions of genes
Measurement: association by literature curation

beaded filament structural protein 2, phakinin. More than 99% of the vertebrate ocular lens is comprised of terminally differentiated lens fiber cells. Two lens-specific intermediate filament-like proteins, the protein product of this gene (phakinin), and filensin, are expressed only after fiber cell differentiation has begun. Both proteins are found in a structurally unique cytoskeletal element that is referred to as the beaded filament (BF). Mutations in this gene have been associated with juvenile-onset, progressive cataracts and Dowling-Meara epidermolysis bullosa simplex. [provided by RefSeq, Jun 2009] (NCBI Entrez Gene Database, 8419)

Genes (2):
BFSP2, PITX3
